Organism: Mus musculus
Source: miEAA, GO Annotations indirect mature

microRNAs (1):
- mmu-miR-3078-5p

microRNA set: choline dehydrogenase activity (GO:0008812)
